SPZ1 (spermatogenic leucine zipper 1)
Homo sapiens, ChEA3 tissue library, retina

Content: genes co-expressed with the factor in samples of this tissue

Co-expressed genes (300):
RP11-526D8.7, RP11-226P1.1, ALLC, XXBAC-BPG637J10.3, RP11-654F3.1, PRPF19P1, CD1B, APOC4-APOC2, CH17-132F21.4, GOLGA6D, MTCO2P1, SOST, COX6CP15, RP4-710L4.2, MTND1P18, RP11-163O19.16, CFHR5, CTD-2014N11.3, CTD-3051L14.14, C11orf40, OR11H13P, AC016629.7, RP11-189G24.2, MTND4P10, SPATA31C1,
DPEP2, PRAMEF20, MTCO3P22, PIK3R6, OR2M7, LARP7P4, GLULP3, SERPINB4, TSGA13, MAGEB18, OR5B1P, CCR5, TBC1D21, KLK1, MTND6P2, RP13-278H16.2, FAM9B, KRT25, NF1P10, USP24P1, MTND4P31, AC005094.2, RP11-548K12.12, MTND3P25, OR4A2P,
ANTXRL, KLK4, ZNF479, SDR42E2, REG3G, RP11-1072N2.2, MTND6P5, OR4X1, OR6P1, OR10P1, Z95114.7, ICOS, MRPS15P1, MTCO2P18, RP11-81A1.8, MTCO2P9, OR51A4, OR10H5, OR10D3, GATA1, NF1P6, LA16C-60G3.7, KRT126P, SYF2P1, RP11-393B14.2,
ASGR2, RP11-568G20.2, TRBV14, OR8U1, VN1R4, IGKV5-2, C19orf84, RP11-212J19.1, RP11-119H12.3, HNRNPA3P2, MTND4P26, RP11-344N17.15, FRG2IP, C3orf86P, SSX4, SSX4B, TNFSF8, TPRG1, BPIFB3, GFRAL, AC016561.1, OR1J1, RP11-386M24.1, ADGRE3, RPS27P5,
OR52A1, RP11-576N17.4, AC097499.2, RP11-548K12.1, AC007238.1, ERVW-2, IGBP1P5, MTND2P14, MTND3P17, DPP3P1, RP11-477J21.2, FABP12P1, THUMPD3P1, CYP2C18, SNRPGP6, MTND4LP2, MTND2P22, IGLL4P, C11orf21, MYO5BP1, OR4F5, OR5D14, RP11-666A1.7, MRPS18BP2, RP11-483E23.9,
C8A, OR4A41P, IL2RB, AC019097.7, RP13-644M16.3, GS1-600G8.4, OR5F2P, AP000351.13, MTND6P12, TAAR9, MTCO2P20, CASP1P2, MTND3P5, RP3-358H7.1, TTC24, RP11-395A23.1, OR10J1, IGLV10-67, AKR1C6P, SETP11, RP11-955H22.2, IGHV3-63, RP11-1036E20.7, BNIP3P35, SLC20A1P1,
CTC-457E21.5, AC113618.2, MIPEPP2, MRRFP1, CTD-2353N24.1, CTD-2117L12.3, SNRPGP11, OR4K5, GAPDHP53, OR7E5P, RP11-72M10.2, RP11-340M11.1, API5P2, OR13F1, OR2L3, RP11-169K19.1, KRTAP13-1, RP11-472E5.3, CYP2A7P1, RP11-613F22.7, FTLP10, RP11-32B5.2, RP11-459O16.7, POLR3GP2, RP1-43O17.1,
OR7E46P, RPEP2, RP11-397G17.1, MTND1P33, RP11-192C21.3, IGLV2-33, KLF3P2, OR51A2, ADAM6, CSTP2, SYNE4, CTD-2282P23.1, RP11-697E23.1, RPL31P33, RP11-388E23.4, CEACAM21, IGKV1D-33, OR10H1, RP11-294L11.1, HMGB3P5, RP3-359N14.1, MTCYBP8, SRRM1P2, OR4A46P, RP11-132M7.2,
OR5BN2P, RP11-758I14.2, GAPDHP15, RP3-455E7.1, TXNP7, SEMG2, OR10X1, IGKV1D-37, OR8H2, ASTL, VN1R66P, HSD3BP1, GPM6BP3, IGKV1OR2-2, AL662852.1, AL929561.1, BX248413.1, CR388407.1, CR547123.1, CR933783.1, BNIP3P41, RP11-483E23.7, OR4R2P, ADAM20P3, HAUS4P1,
RP11-435I3.1, RP3-455H14.1, PRKACG, IGKJ3, TRBV9, OR11H2, ADAM18, TRAV15, RP11-178C3.7, RP11-486M3.2, RP11-557C9.3, MAPRE1P3, OR2Q1P, DEFB112, RP11-568J23.7, SS18L2P2, RP11-405F3.2, FKBP4P8, RP5-964H19.4, FKBP4P2, OR4C15, ELK1P1, SDHCP1, RP11-298E10.1, RAB9BP1,
RPSAP62, VN1R7P, LINC03052, RP11-95P2.4, RP11-191A15.4, IGHD3-16, AWAT1, RP11-341A22.1, IGHV1OR15-9, RP11-101K23.1, DPH3P2, KRTAP4-5, DDX6P1, RP11-750I4.2, ATP8A2P3, RP11-560A7.1, AC106883.1, OR5D18, BNIP3P32, CLDN25, MRPL50P2, RP11-152F13.10, RP11-56P9.4, SP7, HMGB3P17,
SLC9A3P2, UBE2V1P11, OR7E105P, HDGFL1, NPM1P11, RP11-471G13.2, SPACA5, CTD-2314B22.2, OR5G1P, RP11-88E18.1, SOHLH1, RP11-259P15.1, ARL2BPP7, AC008850.3, AP000361.2, RP11-417L14.1, RP1-215K18.4, RP4-633H17.2, ABCC6P2, TAAR2, REXO1L8P, TRMT112P1, POM121L8P, HNRNPA1P65, RP11-10L12.1
